# abnormal trunk region

Organism: Xenopus laevis
Source: Xenbase phenotype annotations

Abnormality of trunk region.

Genes whose perturbation gives this phenotype (1):
- asxl3.L (ASXL transcriptional regulator 3 L homeolog): morpholino injection PMID:32132929

Identifier: XPO:0101349
Synonyms: abnormality of trunk region
